Gene set: pyelonephritis
Species: Homo sapiens
Database: Harmonizome dataset DISEASES Text-mining Gene-Disease Association Evidence Scores
Set type: disease
Association: gene-disease associations from automated text-mining of biomedical literature
Measurement: association by text-mining

Genes (201):
CPN1, CRP, CXCR1, SERPINA2, B2M, LYZ, REN, CD79A, TLR4, DPEP1, PMS2P1, KAT8, UMOD, CHRM3, CXCL8, ALB, RBMS2, IL6, RNASE7, MDH2, TLR1, NPHS1, MDH1, UPK1A, ACP7,
ALPG, ALPP, ALPL, CD55, TLR5, TOB1, GUSB, TES, FBXL20, CXCR2, MEOX2, GATM, RPL10, PLEK2, LCN2, CXCL5, CXCL2, IL1B, TNFRSF11A, GGT6, GGTLC1, CABIN1, LAP3, CXCL1, REXO2,
SOD2, TNF, TTC39A, GCOM1, STING1, GGT5, MPO, AMBP, NPEPPS, SCIN, PTPRN2, GGT7, INS, GRHL1, CAMKV, KLHL27, LY96, IRF3, OR5K1, ANPEP, CTDSP2, CLPB, NOL9, LGALS7, ACE,
HIF1AN, TREM1, ARHGEF6, PGF, TLR2, BATF, XCR1, DNAJC16, CAT, SCNN1D, OGN, HCCS, C1QTNF12, PORCN, SIGIRR, DEFA5, TGFB1, MYD88, CP, BRD2, MN1, GGT1, NONO, SERPINH1, PIR,
CCL2, GRHPR, ARHGEF7, PIDD1, MAPK10, TRAF2, ADRA1D, PTH, CD4, ERCC5, RNH1, MGAM, FTL, FTH1, AMD1, MRPL58, CA10, SCG5, IL1A, MUC7, TIMP1, PRCC, PDXP, SRMS, PTGFR,
TF, NEUROD1, CTCFL, CCL5, CXCL3, CXCL10, CD248, LDHAL6B, SLC22A12, SFTPA1, WDFY2, TMEM51, IFI30, HLA-E, HLA-G, ACP3, BMP7, STX1A, CX3CR1, HLA-A, CGB7, ADCY8, CGB5, TIRAP, GGT2P,
CAPNS1, IL2, CXCL6, PRKCSH, IL2RA, PER2, LDHA, IL6R, PDHX, SEMG1, LDHAL6A, MIRLET7B, CGB3, CGB8, FN1, PIGR, MAD2L2, TFE3, CD68, CYSLTR1, PTPRC, RPIA, NDN, SERPINA1, MEGF6,
UBAP1, SH3BP5, SCNN1G, FKBP4, NECTIN1, MIF, ADM, WAPL, GART, FBP1, TLR6, SLC4A1, SP6, AQP3, GALT, NOD1, SMUG1, IL10, CASP3, GOT1, HAVCR1, EXT1, MIR145, CST3, NFATC1,
GOT2
